R6BL
Caenorhabditis elegans, WormBase anatomy annotations

Post-embryonic cell of pedigree V6L.pppppapa, male sensory rays, neuron, not darkly staining nor open to outside.

Identifier: WBbt:0004014
Synonyms: V6L.pppppapa
Parent terms: is a post-embryonic cell; is a R6B; part of ray 6 left

Genes expressed here (37):
- flp-6 (QQDSEVEREMM): WBPaper00006506 | uncertain, WBPaper00024197
- arl-6 (ADP-ribosylation factor-like protein 6): WBPaper00024444
- ida-1 (Receptor-type tyrosine-protein phosphatase-like ida-1): WBPaper00004433
- eat-20 (Abnormal pharyngeal pumping eat-20): WBPaper00003907
- unc-130 (Forkhead box protein unc-130): WBPaper00004380
- chn-1 (E3 ubiquitin-protein ligase CHIP): uncertain, WBPaper00006537
- unc-18 (Acetylcholine regulator unc-18): uncertain, WBPaper00028400
- nphp-1 (Nephrocystin-1-like protein): WBPaper00025076
- nhr-22 (Nuclear hormone receptor family member nhr-22): uncertain, WBPaper00006194
- ldb-1 (LIM domain-binding protein 1;LIM interaction domain-containing protein): WBPaper00004360
- ins-2 (putative insulin-like peptide beta-type 2): WBPaper00004623
- bas-1 (Aromatic-L-amino-acid decarboxylase): uncertain, WBPaper00024422
- mab-20 (Semaphorin-2A): WBPaper00003939
- hsp-43 (SHSP domain-containing protein): uncertain, WBPaper00004387
- eat-4 (Major facilitator superfamily (MFS) profile domain-containing protein;putative vesicular glutamate transporter eat-4): WBPaper00060815
- che-2 (WD_REPEATS_REGION domain-containing protein): WBPaper00003761
- lov-1 (Location of vulva defective 1): WBPaper00003680; WBPaper00024944
- stam-1 (Signal transducing adapter molecule 1): WBPaper00030801
- mab-3 (Protein male abnormal 3): WBPaper00004324
- flp-18 (SVPGVLRF-amide 3): uncertain, WBPaper00024197
- bbs-5 (BBSome complex member bbs-5): WBPaper00013451
- unc-103 (Cyclic nucleotide-binding domain-containing protein;Potassium voltage-gated channel unc-103): uncertain, WBPaper00027020
- gly-2 (Alpha-1,6-mannosylglycoprotein 6-beta-N-acetylglucosaminyltransferase): WBPaper00005377
- mab-21 (Protein male abnormal 21): WBPaper00004801
- osm-5 (Intraflagellar transport protein 88 homolog): WBPaper00004603
- atp-2 (ATP synthase subunit beta, mitochondrial): WBPaper00024944
- smp-1 (Sema domain-containing protein;Semaphorin-1A): uncertain, WBPaper00005258
- pkd-2 (Polycystin-2): WBPaper00003680; WBPaper00004854; WBPaper00024944; 2 more
- egl-2 (Potassium voltage-gated channel protein eag): uncertain, WBPaper00003771
- eff-1 (Protein kinase domain-containing protein): uncertain, WBPaper00005122
- rcan-1 (Calcipressin-like protein): uncertain, WBPaper00005829
- nphp-4 (uncharacterized protein): WBPaper00025076
- mec-6 (Mechanosensory abnormality protein 6): WBPaper00005591
- cwp-5 (Coexpressed With Polycystins): WBPaper00036024
- sop-3 (Mediator complex subunit 1;Mediator of RNA polymerase II transcription subunit 1.1): WBPaper00004616
- arl-13 (ADP-ribosylation factor-like protein 13B): WBPaper00024444
- che-13 (Intraflagellar transport protein che-13): WBPaper00005786

Genes expressed here: WBPaper00024175 (4):
- bbs-1 (BBSome complex member BBS1)
- bbs-2 (BBSome complex member bbs-2)
- bbs-8 (Tetratricopeptide repeat protein 8)
- osm-12 (BBSome complex member bbs-7)

Genes expressed here: uncertain, WBPaper00013489 (13):
hlh-10, cwp-2, cwp-1, ces-2, cwp-4, AH6.3, egl-46, cwp-3, twk-9, tbb-4, aptf-4, ceh-48, srw-140
